GO term: Fas-activated serine/threonine kinase activity
Species: Homo sapiens
Database: Gene Ontology annotations
Description: Catalysis of the reaction: ATP + Fas-activated serine/threonine protein = ADP + Fas-activated serine/threonine phosphoprotein.
Identifier: GO:0033867
Parent terms: is a protein serine/threonine kinase activity
Aspect: molecular function
Evidence codes: IEA electronic annotation

Genes annotated directly (1):
- FASTK (Fas activated serine/threonine kinase): enables, IEA
